# PMC5435901 F3

Organism: Homo sapiens
Source: Enrichr library PFOCR Pathways 2023
Set type: genes read from a pathway figure of a published paper
Resource: https://pfocr.wikipathways.org/

Genes (10):
- CAV1 (caveolin 1)
- CCL2 (C-C motif chemokine ligand 2)
- SPHK1 (sphingosine kinase 1)
- CAT (catalase)
- CCR7 (C-C motif chemokine receptor 7)
- CDH1 (cadherin 1)
- CCL12
- ICAM1 (intercellular adhesion molecule 1)
- NEDD4 (NEDD4 E3 ubiquitin protein ligase)
- JUN (Jun proto-oncogene, AP-1 transcription factor subunit)

Study: PMC5435901
